# GO0014054 positive regulation of gamma aminobutyric acid secretion

Organism: Mus musculus
Source: miEAA, miRWalk GO mature

microRNAs (4):
- mmu-miR-136-5p
- mmu-miR-362-5p
- mmu-miR-425-5p
- mmu-miR-758-3p
